Organism: Homo sapiens
Source: Enrichr library Virus-Host PPI P-HIPSTer 2020
Set type: human proteins that interact, or are predicted to interact, with a virus or viral protein
Resource: http://phipster.org/

Genes (29):
YWHAZ, SRC, YWHAH, SQSTM1, YWHAG, SFN, B2M, UBD, YWHAQ, STAT3, GSK3B, UBC, ELAVL1, GRB2, RAD23B, FN1, SUMO2, EZR, ATM, YWHAB, STAT1, APP, CD8A, BRCA1, LILRB1,
MSN, TRIM28, YWHAE, SUMO1

Gene set: Cowpox virus CPXV126 protein (gene: CPXV126 CDS)
